Organism: Mus musculus
Source: miEAA, GO Annotations indirect mature

microRNAs (20):
- mmu-let-7b-5p
- mmu-miR-128-3p
- mmu-miR-130a-3p
- mmu-miR-130b-3p
- mmu-miR-148a-3p
- mmu-miR-148b-3p
- mmu-miR-149-5p
- mmu-miR-152-3p
- mmu-miR-1958
- mmu-miR-19a-3p
- mmu-miR-19b-3p
- mmu-miR-301a-3p
- mmu-miR-301b-3p
- mmu-miR-30e-5p
- mmu-miR-466f-3p
- mmu-miR-466q
- mmu-miR-467f
- mmu-miR-669c-3p
- mmu-miR-672-3p
- mmu-miR-7b-5p

microRNA set: regulation of synaptic transmission, dopaminergic (GO:0032225)
